cysteine-tRNA ligase activity
Bos taurus, Gene Ontology annotations

Catalysis of the reaction: ATP + L-cysteine + tRNA(Cys) = AMP + diphosphate + L-cysteinyl-tRNA(Cys).

Identifier: GO:0004817
Synonyms: cysteinyl-tRNA synthetase activity
Parent terms: is a aminoacyl-tRNA ligase activity
Aspect: molecular function
Evidence codes: IBA biological aspect of ancestor; IEA electronic annotation; ISS sequence or structural similarity

Genes annotated directly (2):
- CARS1 (cysteinyl-tRNA synthetase 1): enables, IEA
- CARS2 (cysteinyl-tRNA synthetase 2, mitochondrial): enables, IEA; ISS; IBA
